# Slc41a2

Organism: Mus musculus
Source: miEAA, NPInter mature

microRNAs (2):
mmu-miR-743b-3p, mmu-miR-3472
